PITX2 (paired like homeodomain 2)
Homo sapiens, ChEA3, GTEx co-expression library

Content: the 300 genes whose expression follows the factor's most closely across GTEx samples

Co-expressed genes (300):
FHL3, CACNG1, MYOZ1, JSRP1, PYGM, CACNG6, RYR1, MAPK12, UTP11, STAC3, JPH1, KLHL41, TMOD4, ANKRD23, RAPSN, EYA4, ART1, ASB8, RAD23A, SIX1, SIX4, TRDN, TNNI2, ADSL, DCAF6,
FEM1A, USP13, LBX1, SMTNL2, KPNA3, POPDC3, USO1, ITIH6, ENO3, ANKRD39, CKM, SYPL2, MRLN, CHRNA10, MYL11, HJV, UCP3, TMEM38A, DUSP13B, TRIM72, UBAC1, MYL1, CACNA1S, TNNC2, RNF123,
KCNJ11, CAND2, CASQ1, PROB1, MYBPC1, LINC01372, OPTN, PITX3, OBSCN, ASB12, DUSP29, CLTCL1, TMEM233, KLHL40, ATP2A1, PHKG1, ASB2, TNNT1, ASB16, PRKCQ, KCNA7, PHKA1, PRKAG3, LINGO4, SH3BGR,
IP6K3, MYOT, MYBPC2, TNNT3, SYNC, PCNT, PGM1, IDI2, CAP2, CUL5, CHRNB1, P2RX6, TTN, TXLNB, BIN1, CAV3, EGLN1, AMPD1, ECPAS, MYPN, BTBD1, RASA4B, PFKM, TMEM201, PLCD4,
AIMP2, SLC29A2, PDLIM3, CUTC, TNNI1, UBE3A, RPUSD4, ALPK3, PRECSIT, SMTNL1, POPDC1-AS1, RTN2, CAPN3, KEAP1, UBR3, FXR1, RAB12, E2F6, ACVR2B-AS1, PHTF2, PYGO1, KPNA1, NEB, KPNA4, BCL2L13,
HECTD1, RPL3L, CMYA5, RGS9BP, AGL, CUL4A, SCN4A, ADSS1, BEST3, MYO18B, GNPAT, CLIP1, ATP2A1-AS1, TRIM54, MAFA, PGPEP1L, OGFOD1, MNAT1, OSBPL11, C22orf39, NT5C1A, LRRC47, MYLK2, TPM3, ZYG11B,
PTGES3L, HIF1AN, PCBD2, MACROD1, ACTA1, CCDC43, RASA4, LINC01996, PRKAR2A, ABLIM2, TRIM52-AS1, SLN, C10orf71, COQ8A, LMOD3, LRRC2, UBFD1, UBE2G1, EPM2A, SLC2A4, YIPF7, KLHL30, CFAP61, TBX15, TAF12-DT,
PRSS56, RPP14, MYF6, AMOTL1, TMEM11, NIPSNAP2, CDNF, CHMP1B, KLHL38, GTF2IRD1, CAVIN4, BRF2, LRRC20, SAR1B, CACNB1, NAA50, DNASE1L1, SPTB, LRRC38, ENDOG, TRIM63, RPP25L, UBE2D4, COPS3, NAA30,
DUSP26, HEXIM2, LINC02308, FBXO10, SNORD116-12, ART3, CACNA2D1, NRAP, MYF5, ANO5, ASB10, MYO18A, ZNF106, MIR1-1HG, NFE2L1, STK25, PDCD2L, KLHL34, SLC8A3, RBM24, C19orf47, NEDD4, DEPTOR, HSF2, LINC01563,
RWDD2B, MTLN, PHKB, MRPS18A, SRPK3, SGCA, LRRC66, USP38, PPP1R27, PACSIN3, PSMD7, GMPR, HYAL4, CLCN1, FKBP3, RTP2, CTDNEP1, PLAA, MSS51, FLII, CYB5R1, SAMM50, EMC6, PAX7, NEU3,
SNORA31B, GYS1, KBTBD12, LRRC30, LGR5, PSMC1, CA3, ASB5, TRPT1, MRPL14, ATP1B4, TBX1, DDX19A, KLHL33, CHAF1B, GRSF1, HOXC10, TADA2B, RAI1-AS1, TOLLIP-DT, CDC37L1, USF3, YBX3, MYOD1, CCDC28B,
PSMB5, PSMD3, PPDPFL, PRKRA, TCEA3, PDE4DIP, EIF2B3, SESN1, PSMD1, RNFT1-DT, PREP, VGLL2, SCHIP1, MIOS, FBP2, PRKAB2, COPS4, GYG1, VHRT, ARIH2, C15orf61, POLR3E, HMGN3-AS1, XIRP2, TMEM38B
